Organism: Homo sapiens
Source: LncTarD

Positively regulated targets (1):
- EZH2 (enhancer of zeste 2 polycomb repressive complex 2 subunit): Esophagus squamous cell carcinoma, interact with protein, WNT signaling pathway(+); PMID 31732666

Regulator (lncRNA or gene): HERES
